# Alpha-ketoisovaleric acid

Organism: Homo sapiens
Source: Harmonizome dataset HMDB Metabolites of Enzymes
Set type: metabolite
Association: protein-metabolite associations by manual literature curation
Measurement: association by literature curation

Genes (11):
SLC16A7 SLC16A3 PDHA2 BCKDHB DLAT BCAT1 PDHB SLC16A1 BCKDHA PDHA1 BCAT2

Link: http://www.hmdb.ca/metabolites/HMDB00019
